peripheral nervous system degeneration
Mus musculus, Mouse Genome Informatics, Mammalian Phenotype annotations of single-gene genotypes

a retrogressive impairment of function or destruction of the ganglia and peripheral nerves that lie outside the brain and spinal cord

Identifier: MP:0000958
Synonyms: degeneration of peripheral nervous system
Parent terms: is a neurodegeneration

Genes whose perturbation gives this phenotype (11):
- Lpin1 (lipin 1): Lpin1<fld-2J>/Lpin1<fld-2J> PMID:11138012
- Scyl1 (SCY1-like 1 (S. cerevisiae)): Scyl1<mdf>/Scyl1<mdf>
- Dst (dystonin): Dst<Tg4>/Dst<Tg4> PMID:9581287; Dst<dt-27J>/Dst<dt-27J> PMID:9581287
- nmf419: nmf419/nmf419
- Arsb (arylsulfatase B): Arsb<m1J>/Arsb<m1J>
- Nmnat2 (nicotinamide nucleotide adenylyltransferase 2): Nmnat2<Tn(sb-Tyr)2172.P9KK4BOve>/Nmnat2<Tn(sb-Tyr)2172.P9KK4BOve> PMID:23082226
- Slc12a6 (solute carrier family 12, member 6): Slc12a6<tm1Tjj>/Slc12a6<tm1Tjj> PMID:14532115
- Galc (galactosylceramidase): Galc<twi>/Galc<twi>
- Scn8a (sodium channel, voltage-gated, type VIII, alpha): Scn8a<7J>/Scn8a<7J>
- Ndrg1 (N-myc downstream regulated gene 1): Ndrg1<tm1Myta>/Ndrg1<tm1Myta> PMID:15082788
- Nemf (nuclear export mediator factor): Nemf<tvrm116>/Nemf<tvrm116> PMID:32934225; Nemf<pdft>/Nemf<pdft> PMID:32934225; Nemf<em8Cx>/Nemf<em8Cx> PMID:32934225
